Gene list: RORB+ TNNT2+ Layer 3-5 Glutamatergic Neuron CL0000679
Species: Homo sapiens
Database: Enrichr library Azimuth Cell Types 2021
Set type: marker genes of a cell type
Resource: https://azimuth.hubmapconsortium.org/

Genes (10):
- UTRN (utrophin)
- THEMIS (thymocyte selection associated)
- FSHR (follicle stimulating hormone receptor)
- RORB (RAR related orphan receptor B)
- PYDC2-AS1 (PYDC2 antisense RNA 1)
- TSHZ2 (teashirt zinc finger homeobox 2)
- CPNE4 (copine 4)
- IL1RAPL2 (interleukin 1 receptor accessory protein like 2)
- TNNT2 (troponin T2, cardiac type)
- LAMA2 (laminin subunit alpha 2)
